thrombophilia due to thrombin defect
Homo sapiens, Rat Genome Database disease ontology annotations

A thrombophilia characterized by recurrent thrombophilia that has material basis in heterozygous mutation in F2 on chromosome 11p11.2.

Identifier: DOID:0111907
Synonyms: hyperprothrombinemia; prothrombin G20210a thrombophilia; prothrombin-related thrombophilia; prothrombin thrombophilia; THPH1; thrombophilia due to factor 2 defect
Parent terms: is a autosomal dominant disease; is a thrombophilia
Evidence codes: IAGP association of genotype and phenotype

Genes annotated directly (5):
- F2 (coagulation factor II, thrombin): IAGP from ClinVar; IAGP from OMIM; IAGP from ClinVar PMID:14629473; 3 more
- HABP2 (hyaluronan binding protein 2): susceptibility, IAGP from OMIM
- F5 (coagulation factor V): IAGP from ClinVar; IAGP from ClinVar PMID:11950065; IAGP from ClinVar PMID:25741868; 1 more
- MTHFR (methylenetetrahydrofolate reductase): IAGP from OMIM; IAGP from ClinVar PMID:15048559; IAGP from ClinVar PMID:25736335; 1 more
- F13A1 (coagulation factor XIII A chain): IAGP from OMIM; IAGP from ClinVar PMID:25741868
